Neuronal acetylcholine receptor alpha (NACHRA)
Therapeutic Target Database, successful target



Drugs by highest clinical status
Approved: Doxacurium (antagonist)
